MP_NON_MIDLINE_CLEFT_PALATE
Mus musculus, MSigDB 2026.2.Mm, Mammalian Phenotype Ontology

fissure of the palate that is not located along the midline

Exact source: MP:0021209

Members (7):
- Cplane1 (ciliogenesis and planar polarity effector 1)
- Esrp1 (epithelial splicing regulatory protein 1)
- Jag2 (jagged 2)
- Osr2 (odd-skipped related 2)
- Phc1 (polyhomeotic 1)
- Sox9 (SRY (sex determining region Y)-box 9)
- Zeb1 (zinc finger E-box binding homeobox 1)
